Organism: Homo sapiens
Source: CellMarker 2.0
Tissue: Kidney
Condition: Renal Clear Cell Carcinoma

Marker genes (5):
- CD8B (CD8 subunit beta): experiment (PMID 34019793)
- KLRD1 (killer cell lectin like receptor D1): experiment (PMID 34019793)
- FOXP3 (forkhead box P3): experiment (PMID 32313718, 34019793)
- IL7R (interleukin 7 receptor): experiment (PMID 34019793)
- CD4 (CD4 molecule): experiment (PMID 34019793)

Cell type: Regulatory T(Treg) cell, Kidney, Renal Clear Cell Carcinoma
Cell Ontology: CL:0000815
Papers: Integration of intratumoral RASSF10 expression and tumor-associated macrophages into the established clinical indicators better predicts the prognosis of clear cell renal cell carcinoma patients. Oncoimmunology 2020 (PMID 32313718) | Single-cell protein activity analysis identifies recurrence-associated renal tumor macrophages. Cell 2021 (PMID 34019793)
